# endoplasmic reticulum membrane organization

Organism: Homo sapiens
Source: Harmonizome dataset GO Biological Process Annotations 2023
Set type: biological process
Association: gene-biological process associations from curated gene annotations
Measurement: association by literature curation

A process that is carried out at the cellular level which results in the assembly, arrangement of constituent parts, or disassembly of an endoplasmic reticulum membrane. (Gene Ontology, GO_0090158)

Genes (12):
- TRDN (triadin)
- ATL2 (atlastin GTPase 2)
- RTN4 (reticulon 4)
- VCPIP1 (valosin containing protein interacting protein 1)
- ATL1 (atlastin GTPase 1)
- BNIP1 (BCL2 interacting protein 1)
- ARL6IP1 (ARL6 interacting reticulophagy regulator 1)
- STX18 (syntaxin 18)
- LPCAT3 (lysophosphatidylcholine acyltransferase 3)
- STEEP1 (STING1 ER exit protein 1)
- VAPB (VAMP associated protein B and C)
- REEP5 (receptor accessory protein 5)

Link: http://amigo.geneontology.org/amigo/term/GO_0090158
